Phenotype: prothoracic tarsal bristle longitudinal row
Species: Drosophila melanogaster
Database: FlyBase phenotype annotations (phenotypic class, or the anatomical structure affected)
Description: Any bristle in one of the 8 longitudinal bristle rows in a prothoracic tarsal segment. Row 1 is at the most ventral position.
Identifier: FBbt:00004286
Parent terms: is a prothoracic tarsal bristle

Genes whose perturbation gives this phenotype (1):
- dachs (dachs): dachs<1> PMID:28304925
